Transcription factor: ZNF79 (zinc finger protein 79)
Species: Homo sapiens
Database: ChEA3 tissue library, brain
Content: genes co-expressed with the factor in samples of this tissue

Co-expressed genes (300):
TCP11L1, UTP20, PGBD1, FTLP19, AC009474.2, INTS6L, RP11-74B21.1, RP11-676F20.2, CYP2W1, PRPF8, RP11-728C8.1, ATP5MGP4, RP5-884C9.3, TTC33, OR2U1P, RP11-205A8.3, SLFNL1, CEACAMP1, ADNP, RP11-726G1.1, ALOX15B, H2BC21, SPAG5, KPNA7, LYPLA1P2,
CTDSP2, RP11-551L14.8, NEUROG2, FTLP5, RP11-599J14.2, FRRS1, CTD-2007H13.1, SEMA3A, ZNF266, RPL23AP90, ROR2, MORC2, SF3B1, CTB-79E8.3, PAN2, CH17-472G23.1, RPS3P1, DNAJA1P4, MTCO3P27, PRAC1, WDR59, SPATA19, ZNF558, RPEP3, ANKRD26,
OVCH1, PBOV1, C6orf141, FAM90A11, NCOA4, CTD-2012J19.2, LARP4B, CFAP73, RP11-1281K21.2, AGBL4, WI2-2221J1.1, PLEK2, UPK2, CTB-95B16.1, FKBP4P6, TBC1D2B, KCNJ14, RP11-24M17.3, CCDC200, RPS24P12, RP11-359B20.1, SLC35F5, KLHDC1, REC8, GYPA,
HAAO, NPY1R, RPS23P10, EPB42, RP11-427E4.1, RPL32P9, CTD-2535P7.1, CDCA8, CYCSP33, AC073325.2, RPL36AP15, SERBP1P2, RP11-162I7.2, AC016700.6, RP11-129H15.1, OVOS2P, TSC1, NBAS, C4BPB, DGLUCY, MN1, RP11-22B23.1, RP11-1114A5.6, FBXW2, RP11-1134I14.4,
TAL1, GATA1, KRT18P41, ABHD12B, AC226119.4, CASP4, PRR30, RP11-460N20.4, LIX1, BCL2L2-PABPN1, ILK, TIMMDC1, UCP2, RBM4, JSRP1, FNDC9, BRINP3, IFT70B, KRTAP10-3, SPTA1, AC003002.4, STAB2, UBE2V1P8, USP40, BICD2,
STX18, HAUS3, ABCD1P5, CMA1, DHX32, CCL26, RP11-83M16.3, PTPN22, RP11-153M7.3, VN1R37P, IMPA1, RP11-193H5.8, RPS3AP54, MT1HL1, SARDH, POLR2B, DHX36, MYD88, KLHL15, ALPK1, ZNF133, RP11-550I24.3, IPO5, DDX51, FAM74A3,
CFB, AC108448.2, EEF1A1P38, LXN, AQR, HYDIN, LDHB, TNS4, AC079780.3, UBASH3A, NREP, RP11-115M14.1, RP11-216P16.6, STK31, RP11-680L20.1, TRAPPC4, PTPN7, CYP19A1, VRTN, COPS6, TOR1AIP2, NUTF2, RP11-325O24.2, ARL17A, CTNND1,
ENTPD5, FCF1, LRRC37A7P, KDM3A, LRP12, DDX12P, CD99P1, ZFAT, HSP90AB4P, RAB17, ANAPC4, SMC6, RPL7P43, ZNF66, FOXN3, ACTBP12, GGNBP1, MATR3, AMT, PCDHB13, ACOT11, NAA25, RLIMP1, GLULP4, FKTN,
MT1H, VCF1, PLAAT5, TCP11X2, KIAA1217, EOLA2, MNX1, LAMA3, RP11-557F20.2, ADGRE4P, ARL17B, TEFM, KRABD2, CCDC162P, PCNAP1, CNOT9, TCP11X1, RP11-749H20.3, TP53, DPYSL2, KRT18P5, RP11-9J18.1, RP11-598O12.1, GYPB, RP11-290L7.5,
RP11-187C18.3, TMEM74, TXK, ST6GALNAC1, MPHOSPH9, RPSAP12, TBX1, HMGN2P9, KPNA6, BPGM, RP11-136C24.3, RP11-430C1.2, YTHDF3, UBXN2B, AC003682.17, COPB1, HRH4, IL12RB2, SHROOM3, CUL4A, NUP160, DNM1P51, EIF1AXP2, THRAP3, RP11-572P18.1,
CH17-64J14.4, TAL2, CDH6, SFTA3, RP11-524C21.1, RP11-492I2.1, JTBP1, TMEM33, KRT18P58, ULK4, RIOK2, SLC2A3P4, ARHGAP28, PARN, KRT8P47, ATP5MFP6, EEF1A1P41, RPSAP52, UPK3B, EFHC1, GMPR, PABPC1P11, RP11-203I2.2, SRPX2, YIPF1,
AC015922.5, SETBP1, ZNF35, ZNF407, COX15, AC007347.1, RPP38, CEP290, C10orf143, MRPS17P1, XRRA1, SLC30A2, AL023875.1, SHPRH, RP11-430A19.2, CFAP299, HMBS, TGFBR1, THADA, LRRC70, USHBP1, MED23, RP11-347J14.4, FOXD4L1, ZNF880
